ZSCAN4 (zinc finger and SCAN domain containing 4)
Homo sapiens, TransmiR v3, ChIP-seq

Level 1: binding at a predicted promoter (54):
hsa-mir-11401, hsa-mir-1181, hsa-mir-1200, hsa-mir-12136, hsa-mir-1250, hsa-mir-1268a, hsa-mir-1273h, hsa-mir-1289-1, hsa-mir-130a, hsa-mir-135b, hsa-mir-2355, hsa-mir-26a-1, hsa-mir-3132, hsa-mir-3137, hsa-mir-3143, hsa-mir-3155a, hsa-mir-3180-2, hsa-mir-326, hsa-mir-338, hsa-mir-3670-2, hsa-mir-3670-4, hsa-mir-4278, hsa-mir-4287, hsa-mir-4314, hsa-mir-4425,
hsa-mir-4427, hsa-mir-4442, hsa-mir-4451, hsa-mir-4477a, hsa-mir-4496, hsa-mir-4519, hsa-mir-4525, hsa-mir-4647, hsa-mir-4666a, hsa-mir-4728, hsa-mir-4741, hsa-mir-489, hsa-mir-569, hsa-mir-5692c-2, hsa-mir-605, hsa-mir-613, hsa-mir-615, hsa-mir-6511a-2, hsa-mir-653, hsa-mir-657, hsa-mir-661, hsa-mir-6720, hsa-mir-6770-2, hsa-mir-6815, hsa-mir-6823,
hsa-mir-6829, hsa-mir-8089, hsa-mir-9-1, hsa-mir-9-2

Level 2: binding at a promoter supported by high-throughput data (18):
- hsa-mir-101-1
- hsa-mir-107
- hsa-mir-10b
- hsa-mir-1305
- hsa-mir-3179-1
- hsa-mir-3179-4
- hsa-mir-3655
- hsa-mir-3666
- hsa-mir-3671
- hsa-mir-4312
- hsa-mir-5579
- hsa-mir-5584
- hsa-mir-629
- hsa-mir-6769a
- hsa-mir-6827
- hsa-mir-6866
- hsa-mir-708
- hsa-mir-8063
